dexamethasone
Homo sapiens, Harmonizome dataset GeneRIF Biological Term Annotations

A fluorinated steroid that is 9-fluoropregna-1,4-diene substituted by hydroxy groups at positions 11, 17 and 21, a methyl group at position 16 and oxo groups at positions 3 and 20. It is a synthetic member of the class of glucocorticoids. (Chemical Entities of Biological Interest Ontology, CHEBI_41879)

Set type: biological term
Association: gene-biological term associations from literature-supported statements describing functions of genes
Measurement: association by literature curation

Genes (118):
- WDR36 (WD repeat domain 36)
- CX3CL1 (C-X3-C motif chemokine ligand 1)
- IL17A (interleukin 17A)
- SOX9 (SRY-box transcription factor 9)
- GLCCI1 (glucocorticoid induced 1)
- CYP1A1 (cytochrome P450 family 1 subfamily A member 1)
- MUC5AC (mucin 5AC, oligomeric mucus/gel-forming)
- PER1 (period circadian regulator 1)
- UGT1A1 (UDP glucuronosyltransferase family 1 member A1)
- LCK (LCK proto-oncogene, Src family tyrosine kinase)
- SFTPB (surfactant protein B)
- LTB4R (leukotriene B4 receptor)
- SCNN1A (sodium channel epithelial 1 subunit alpha)
- HNF4A (hepatocyte nuclear factor 4 alpha)
- PTGS2 (prostaglandin-endoperoxide synthase 2)
- HSP90AA1 (heat shock protein 90 alpha family class A member 1)
- SLC22A1 (solute carrier family 22 member 1)
- MUC4 (mucin 4, cell surface associated)
- NOTCH1 (notch receptor 1)
- GLUL (glutamate-ammonia ligase)
- APOE (apolipoprotein E)
- AKT1 (AKT serine/threonine kinase 1)
- ABCG2 (ATP binding cassette subfamily G member 2 (JR blood group))
- PER2 (period circadian regulator 2)
- IL13 (interleukin 13)
- EPO (erythropoietin)
- CYP19A1 (cytochrome P450 family 19 subfamily A member 1)
- CSF2 (colony stimulating factor 2)
- MAPK1 (mitogen-activated protein kinase 1)
- HSPA1A (heat shock protein family A (Hsp70) member 1A)
- GH1 (growth hormone 1)
- DKK1 (dickkopf Wnt signaling pathway inhibitor 1)
- TNFSF4 (TNF superfamily member 4)
- TSC22D3 (TSC22 domain family member 3)
- ABCA1 (ATP binding cassette subfamily A member 1)
- ABCB1 (ATP binding cassette subfamily B member 1)
- BMP2 (bone morphogenetic protein 2)
- CD40 (CD40 molecule)
- FASLG (Fas ligand)
- DLK1 (delta like non-canonical Notch ligand 1)
- AHR (aryl hydrocarbon receptor)
- AKR1C2 (aldo-keto reductase family 1 member C2)
- PRKACG (protein kinase cAMP-activated catalytic subunit gamma)
- ATM (ATM serine/threonine kinase)
- SLC26A2 (solute carrier family 26 member 2)
- NR3C2 (nuclear receptor subfamily 3 group C member 2)
- ABCC1 (ATP binding cassette subfamily C member 1 (ABCC1 blood group))
- CDKN1A (cyclin dependent kinase inhibitor 1A)
- JUN (Jun proto-oncogene, AP-1 transcription factor subunit)
- HSD11B2 (hydroxysteroid 11-beta dehydrogenase 2)
- CD38 (CD38 molecule)
- IL1B (interleukin 1 beta)
- IFNG (interferon gamma)
- TSLP (thymic stromal lymphopoietin)
- PDK4 (pyruvate dehydrogenase kinase 4)
- MME (membrane metalloendopeptidase)
- TLR9 (toll like receptor 9)
- SULT1E1 (sulfotransferase family 1E member 1)
- BMAL1 (basic helix-loop-helix ARNT like 1)
- CFTR (CF transmembrane conductance regulator)
- KRAS (KRas proto-oncogene, GTPase)
- ADIPOR2 (adiponectin receptor 2)
- FOSL1 (FOS like 1, AP-1 transcription factor subunit)
- ZAP70 (zeta chain of T cell receptor associated protein kinase 70)
- MT2A (metallothionein 2A)
- CD274 (CD274 molecule)
- MUC16 (mucin 16, cell surface associated)
- SLC46A1 (solute carrier family 46 member 1)
- DEFB4A (defensin beta 4A)
- MIF (macrophage migration inhibitory factor)
- CYP11B1 (cytochrome P450 family 11 subfamily B member 1)
- DUSP1 (dual specificity phosphatase 1)
- MDK (midkine)
- MYOC (myocilin)
- ILK (integrin linked kinase)
- HSPB1 (heat shock protein family B (small) member 1)
- RPS19 (ribosomal protein S19)
- ABCG1 (ATP binding cassette subfamily G member 1)
- PRKACB (protein kinase cAMP-activated catalytic subunit beta)
- RUNX2 (RUNX family transcription factor 2)
- NR3C1 (nuclear receptor subfamily 3 group C member 1)
- TGFB3 (transforming growth factor beta 3)
- GRM5 (glutamate metabotropic receptor 5)
- FAS (Fas cell surface death receptor)
- RASD1 (ras related dexamethasone induced 1)
- SERPINE1 (serpin family E member 1)
- TNFSF13B (TNF superfamily member 13b)
- PER3 (period circadian regulator 3)
- IL4 (interleukin 4)
- ABCC3 (ATP binding cassette subfamily C member 3)
- CTNNB1 (catenin beta 1)
- FBXO32 (F-box protein 32)
- IL22RA1 (interleukin 22 receptor subunit alpha 1)
- IL5 (interleukin 5)
- STUB1 (STIP1 homology and U-box containing protein 1)
- MMP9 (matrix metallopeptidase 9)
- OPTN (optineurin)
- IL10 (interleukin 10)
- NFKB1 (nuclear factor kappa B subunit 1)
- DDIT4 (DNA damage inducible transcript 4)
- HPGD (15-hydroxyprostaglandin dehydrogenase)
- LCP1 (lymphocyte cytosolic protein 1)
- MAPK14 (mitogen-activated protein kinase 14)
- ITGB1 (integrin subunit beta 1)
- IL6 (interleukin 6)
- INS (insulin)
- S100A8 (S100 calcium binding protein A8)
- BGLAP (bone gamma-carboxyglutamate protein)
- EDN1 (endothelin 1)
- ABCC2 (ATP binding cassette subfamily C member 2)
- MUC1 (mucin 1, cell surface associated)
- CCL11 (C-C motif chemokine ligand 11)
- PRKACA (protein kinase cAMP-activated catalytic subunit alpha)
- NGF (nerve growth factor)
- TNF (tumor necrosis factor)
- SCARB1 (scavenger receptor class B member 1)
- SLC1A3 (solute carrier family 1 member 3)
- SOAT1 (sterol O-acyltransferase 1)
